microRNA set: ventricular septum development
Species: Homo sapiens
Database: miEAA, miRPathDB GO Biological process mature

microRNAs (33):
- hsa-miR-101-3p
- hsa-miR-103a-3p
- hsa-miR-130a-3p
- hsa-miR-135b-5p
- hsa-miR-140-5p
- hsa-miR-144-5p
- hsa-miR-145-5p
- hsa-miR-146a-5p
- hsa-miR-18a-5p
- hsa-miR-199a-5p
- hsa-miR-200b-3p
- hsa-miR-200c-3p
- hsa-miR-206
- hsa-miR-21-5p
- hsa-miR-214-3p
- hsa-miR-219a-5p
- hsa-miR-32-5p
- hsa-miR-34c-5p
- hsa-miR-3690
- hsa-miR-376c-3p
- hsa-miR-424-5p
- hsa-miR-4310
- hsa-miR-449a
- hsa-miR-452-5p
- hsa-miR-4693-5p
- hsa-miR-497-5p
- hsa-miR-548at-5p
- hsa-miR-561-3p
- hsa-miR-590-5p
- hsa-miR-6838-5p
- hsa-miR-7157-5p
- hsa-miR-9-5p
- hsa-miR-92a-3p
